Compound: parthenolide
Species: Homo sapiens
Database: Probes & Drugs

Targets (9):
- RELB (RELB proto-oncogene, NF-kB subunit): inhibitor
- MURA: covalent; biochemical pActivity 4.56
- REL (REL proto-oncogene, NF-kB subunit): inhibitor
- VASH1 (vasohibin 1): inhibitor; covalent
- RELA (RELA proto-oncogene, NF-kB subunit): inhibitor
- NFKB2 (nuclear factor kappa B subunit 2): inhibitor
- IKBKB (inhibitor of nuclear factor kappa B kinase subunit beta): inhibitor
- NLRP3 (NLR family pyrin domain containing 3): covalent
- NFKB1 (nuclear factor kappa B subunit 1): inhibitor
